Disease: bronchopneumonia
Species: Xenopus laevis
Database: Alliance of Genome Resources disease annotations
Description: A pneumonia involving inflammation of lungs that begins in the terminal bronchioles, which become clogged with thick mucus that forms consolidated patches in adjacent lobules. It is caused by bacteria and viruses.
Identifier: DOID:12375
Synonyms: Bronchial Pneumonia; Bronchial Pneumonias; Bronchopneumonias; chest infection - bronchopneumonia; lobular pneumonia
Parent terms: is a bronchial disease; is a pneumonia
Evidence codes: IEA electronic annotation

Associated genes (3):
- ccl5.L (chemokine (C-C motif) ligand 5 L homeolog): marker via orthology, IEA based on CCL5 (Hsa)
- ccl5.S (chemokine (C-C motif) ligand 5 S homeolog): marker via orthology, IEA based on CCL5 (Hsa)
- mbl2.L (mannose binding lectin 2 L homeolog): marker via orthology, IEA based on MBL2 (Hsa)
